GO term: nuclear steroid receptor activity
Species: Mus musculus
Database: Gene Ontology annotations
Description: A nuclear receptor activity regulated by steroid binding and modulating the transcription of specific gene sets transcribed by RNA polymerase II.
Identifier: GO:0003707
Parent terms: is a nuclear receptor activity
Child terms with annotated genes: nuclear glucocorticoid receptor activity (1); nuclear estrogen receptor activity (4)
Aspect: molecular function
Evidence codes: IBA biological aspect of ancestor; IDA direct assay; IEA electronic annotation; ISO sequence orthology; ISS sequence or structural similarity; TAS traceable author statement

Genes annotated directly (11):
- Abhd2 (abhydrolase domain containing 2): enables, ISS; IEA; ISO
- Ar (androgen receptor): enables, IEA; ISO
- Esr1 (estrogen receptor 1 (alpha)): enables, IEA; ISO
- Esr2 (estrogen receptor 2 (beta)): enables, IEA; ISO
- Nr3c2 (nuclear receptor subfamily 3, group C, member 2): enables, ISO
- Or51e2 (olfactory receptor family 51 subfamily E member 2): enables, ISS; IEA; ISO
- Paqr7 (progestin and adipoQ receptor family member VII): enables, IBA
- Paqr8 (progestin and adipoQ receptor family member VIII): enables, IBA
- Pgr (progesterone receptor): enables, IDA PMID:16176985; IEA; ISO
- Ppara (peroxisome proliferator activated receptor alpha): enables, TAS PMID:10377439; IEA; ISO
- Vdr (vitamin D (1,25-dihydroxyvitamin D3) receptor): enables, ISO

Genes annotated directly: enables, IEA (6):
Esrra, Esrrb, Esrrg, Rxra, Rxrb, Rxrg

Further genes annotated to more specific terms (3):
Nr3c1, Pde3a, Gper1
